# tbx2

Organism: Homo sapiens
Source: Harmonizome dataset GeneRIF Biological Term Annotations
Set type: biological term
Association: gene-biological term associations from literature-supported statements describing functions of genes
Measurement: association by literature curation

T-box 2. This gene is a member of a phylogenetically conserved family of genes that share a common DNA-binding domain, the T-box. T-box genes encode transcription factors involved in the regulation of developmental processes. This gene product is the human homolog of mouse Tbx2, and shares strong sequence similarity with Drosophila omb protein. Expression studies indicate that this gene may have a potential role in tumorigenesis as an immortalizing agent. Transcript heterogeneity due to alternative polyadenylation has been noted for this gene. [provided by RefSeq, Jul 2008] (NCBI Entrez Gene Database, 6909)

Genes (15):
- CDH1 (cadherin 1)
- CDKN1A (cyclin dependent kinase inhibitor 1A)
- COL1A2 (collagen type I alpha 2 chain)
- EGR1 (early growth response 1)
- H3-3A (H3.3 histone A)
- PAX3 (paired box 3)
- PIWIL1 (piwi like RNA-mediated gene silencing 1)
- PSCA (prostate stem cell antigen)
- RB1 (RB transcriptional corepressor 1)
- RPS6KA5 (ribosomal protein S6 kinase A5)
- SP1 (Sp1 transcription factor)
- TBX2 (T-box transcription factor 2)
- TBX3 (T-box transcription factor 3)
- TBX4 (T-box transcription factor 4)
- TP53 (tumor protein p53)
